# ZIC4 (Zic family zinc finger 4)

Organism: Homo sapiens
Source: ChEA3 tissue library, prostate
Content: genes co-expressed with the factor in samples of this tissue

Co-expressed genes (300):
ZIC1, PRSS42P, CHST13, GPBAR1, ANKDD1B, CR1L, BFSP2, C1GALT1C1L, GP9, PROK2, RP11-168A11.4, NAT8B, ROPN1L, S100Z, AC012358.4, CD244, SDHAP3, SPINK2, GYPE, XCL2, FGFBP2, RP11-397E7.4, MYBPH, NRROS, CD200R1,
RRH, RTP5, PRSS44P, BTLA, PRG4, LINC02572, CD8B, PRSS50, RP11-177C12.1, BTC, KLKB1, XCL1, PITX2, RXRG, RPSAP70, ABTB1, AC021106.1, CRHBP, P2RY12, SPINK8, GNLY, STK32B, PF4, SHOX2, GAPT,
FCGR3B, BST1, CXCR1, VAX2, S100A13, P2RY13, TLR6, AC008074.5, ADRA1B, GPR171, DKK2, GZMA, IGHVII-44-3, AC019050.1, CIDEC, TMIE, CXCR2, NKD2, DOK1, CX3CR1, SLC10A4, TIMP4, RP11-573D15.1, PRSS45P, CRYGS,
RPS27, IRX1, PDCL3P4, GUSBP4, RNF175, AADACP1, GYPC, TEC, NCF2, GZMK, CFAP96, DOK7, RP11-555K12.1, UROC1, CLEC3B, NMNAT3, TLR1, AC068134.10, RP11-641C17.2, RP11-115L11.1, OR2W3, CNBD1, GYPA, TMCC2, COL6A4P2,
SLCO4C1, SLC66A1LP, CD1E, AL137860.1, PCOLCE2, CALCR, RP11-379K17.5, DYSF, YIPF7, C6, MGARP, RASL11B, MSTN, CD8B2, RPS3AP5, ZAP70, IGSF10, CHI3L1, DRC1, AC109829.2, RP11-420C9.1, MFSD2B, ZKSCAN8P1, AC090958.1, RP11-40B20.1,
EN1, ZBTB49, RP11-1365D11.1, PAQR9, P2RY14, RP11-379F4.1, ZNF603P, DPT, TIGIT, ANXA2R, CLDN14, NLRC4, AC110615.1, NKAPL, IL18RAP, ATP5MC1P3, TAFA1, UGT3A2, CTD-2124B8.2, SPSB4, GLRB, CTC-224D3.1, RBMXP4, CETN4P, POPDC3,
SHISA4, ANKRD18DP, STAT4, CFAP184, PPBP, CYTL1, PCARE, ZFYVE28, RP11-252I14.2, FBXO40, CD86, PJVK, ASPRV1, SLC22A16, HNRNPKP5, PLEK, DNASE1L3, ITLN1, KCTD6, SLC35G2, ABLIM2, PCDHB6, ALK, LRRC70, STIMATE-MUSTN1,
CTD-2325A15.3, CCR2, SELL, MKRN2OS, CIB4, MYOC, HK3, RBP2, CD8A, RP11-1E1.2, TREML3P, RP13-512J5.1, RPL15P3, POMC, CD247, MUSTN1, ARHGAP25, SPATA9, SPATA12, GCA, TRIM54, IL4, BCAN, M1AP, ACKR4,
LMX1A, RP11-427P5.3, ABCG2, ZBTB12BP, RP11-543B16.1, TACR1, CH17-13I23.3, RP11-38C17.1, S100A1, KBTBD12, CKMT2, AC069257.6, FTOP1, ARHGAP30, HMGB1P3, KRT18P34, BNIP3P11, HS3ST5, GPR150, CTD-2012J19.2, UQCRBP3, RP11-95I19.1, SNTG2, RP11-434H6.2, TXK,
RP11-175B9.3, KLF14, TIGD4, AC019206.1, RGS18, TSPO2, RP11-379B18.1, FASLG, PRRT4, BGLAP, TM4SF19-DYNLT2B, GJC2, TNN, PCDHA3, CCR3, LBX2, RP11-694I15.7, CXCR2P1, NR1I2, RP1-13D10.3, TREML4, CFAP90, TRIM10, OXER1, PTH1R,
RP11-299J3.6, LTB, TRIM15, ANK1, NCF1C, DEFA8P, TRBV6-5, HHATL, FAHD2CP, HCLS1, MAP6D1, PIGZ, RP11-116B13.1, ADPRH, TRAT1, NRADDP, CCR8, RP5-966M1.4, FAM86MP, ACVR1C, RP11-231E6.3, CLXN, EPHB1, PLSCR2, RP11-365F18.1,
DPM3, TRBV19, LRRC53, AC066615.1, AC011380.8, LTA, RP11-731D1.3, POU5F1P6, AC093162.5, ABC7-481722F1.1, SLAMF1, AL672296.1, MYL3, RP11-723O4.6, RP11-652G5.2, RP3-469D22.1, LYG1, LY6G6F, RHAG, EEF1B2P3, MTLN, CCDC39, CLEC4F, RP11-365F18.3, ADIPOQ
